GO term: negative regulation of MHC class I biosynthetic process
Species: Homo sapiens
Database: Gene Ontology annotations
Description: Any process that stops, prevents, or reduces the frequency, rate or extent of the chemical reactions and pathways resulting in the formation of MHC class I.
Identifier: GO:0045344
Synonyms: down regulation of MHC class I biosynthetic process; down-regulation of MHC class I biosynthetic process; downregulation of MHC class I biosynthetic process; negative regulation of major histocompatibility complex class I biosynthesis; negative regulation of major histocompatibility complex class I biosynthetic process; negative regulation of MHC class I anabolism
Parent terms: is a negative regulation of macromolecule biosynthetic process; is a regulation of MHC class I biosynthetic process
Regulates: negatively regulates MHC class I biosynthetic process
Aspect: biological process
Evidence codes: IDA direct assay

Genes annotated directly (1):
- TAF7 (TATA-box binding protein associated factor 7): involved in, IDA PMID:20937824
